early endosome
Xenopus tropicalis, Gene Ontology annotations

A membrane-bounded organelle that receives incoming material from primary endocytic vesicles that have been generated by clathrin-dependent and clathrin-independent endocytosis; vesicles fuse with the early endosome to deliver cargo for sorting into recycling or degradation pathways.

Identifier: GO:0005769
Parent terms: is a endosome
Child terms with annotated genes: early endosome membrane (81); postsynaptic early endosome (1)
Aspect: cellular component
Evidence codes: IBA biological aspect of ancestor; IEA electronic annotation; ISS sequence or structural similarity

Genes annotated directly (8):
- cxcr4 (C-X-C motif chemokine receptor 4): located in, ISS
- washc1 (WASH complex subunit 1): located in, IEA; ISS | is active in, IBA
- mapkap1 (MAPK associated protein 1): is active in, ISS
- clcn3 (chloride channel, voltage-sensitive 3): located in, ISS
- snx30 (sorting nexin family member 30): is active in, ISS; IBA
- mmgt1 (membrane magnesium transporter 1): located in, ISS | is active in, IBA
- rasef (RAS and EF-hand domain containing): located in, ISS; IEA
- usp10 (ubiquitin specific peptidase 10): located in, ISS

Genes annotated directly: located in, IEA (52):
rnf11, adrb1, rab22a, gatd1, vps35, adrb2, lrp6, cln3, sgk3, tbck, apoa5, map2k1, tollip, ccdc93, epha4, rabgef1, zfyve9, rabgap1l, atp11b, vps11, tbc1d2b, sh3gl2, tmem230, gper1, ccr8,
ccr6, snx1, arrdc3, rab5c, epha5, rab31, rabep1, dbnl, pacsin2, bace1, atp11a, washc5, zfyve16, atp11c, erbb2, snx3, ptp4a3, sh3gl3, tlr3, vps33a, myo1d, ap4m1, vps26a, ccr9, uvrag,
appl1, vipas39

Genes annotated directly: located in, IEA | is active in, IBA (9):
pheta1, pheta2, ppp1r21, snx27, wdfy1, entr1, snx17, rps6kc1, wdfy2

Genes annotated directly: is active in, IBA (39):
ankrd27, app, atp6v0d1, atp6v0d2, cd22, depdc5, eea1, ehd1, ehd2, ehd3, ehd4, f8a1, hgs, inpp5f, ldlr, ldlrap1, LOC101732662, meltf, mgrn1, neurl1b, parm1, plekha3, plekhf1, plekhf2, plekhj1,
ptpn1, rab11fip5, rab20, rubcn, siglec1, snx13, snx16, snx31, snx7, tbc1d16, tmem108, vps8, washc2c, wdr81

Further genes annotated to more specific terms (63):
slc39a14, litaf, marchf1, rab5a, sorl1, vps41, gga1, clvs1, marchf3, tmem163, pld3, dagla, ntrk1, nsg1, slc1a1, pikfyve, ephb1, pdlim4, sorcs2, ldlrad4, snx21, pmepa1, cftr, snx8, snx4,
snx12, napepld, snx20, pi4k2b, mon2, rab4b, stx12, slc9a3, appl2, sh3gl1, rab5b, wdr91, slc15a4, gga3, syndig1, rab14, rufy1, kif16b, gripap1, marchf8, LOC100493455, snx2, stx7, lamp5, inpp4a,
plpp2, clvs2, tpcn1, zfyve28a, arl8b, slc31a1, ocrl, inpp5b, tmem184a, stam2, atp13a3, stam, abcb6
